GO term: integrin complex
Species: Danio rerio
Database: Gene Ontology annotations
Description: A protein complex that is composed of one alpha subunit and one beta subunit, both of which are members of the integrin superfamily of cell adhesion receptors; the complex spans the plasma membrane and binds to extracellular matrix ligands, cell-surface ligands, and soluble ligands.
Identifier: GO:0008305
Parent terms: is a protein complex involved in cell adhesion; is a plasma membrane signaling receptor complex
Child terms with annotated genes: integrin alpha1-beta1 complex (1); integrin alpha2-beta1 complex (2); integrin alpha6-beta1 complex (1); integrin alpha6-beta4 complex (1); integrin alpha9-beta1 complex (1); integrin alpha10-beta1 complex (1); integrin alpha11-beta1 complex (2); integrin alphav-beta6 complex (1)
Aspect: cellular component
Evidence codes: IBA biological aspect of ancestor; IEA electronic annotation

Genes annotated directly (6):
- itga3a (integrin subunit alpha 3a): part of, IEA; IBA
- itga8 (integrin subunit alpha 8): part of, IEA; IBA
- itgae.2 (integrin subunit alpha E, tandem duplicate 2): part of, IEA; IBA
- itgb1a (integrin subunit beta 1a): part of, IBA
- itgb2 (integrin subunit beta 2): part of, IBA
- itgb5 (integrin subunit beta 5): part of, IBA

Genes annotated directly: part of, IEA (15):
itga1, itga10, itga11a, itga11b, itga2.2, itga2.3, itga4, itga6a, itga6l, itga7, itga9, itgam.1, itgam.2, itgam.3, zmp:0000001082

Further genes annotated to more specific terms (1):
- itgb6 (integrin subunit beta 6)
